Organism: Homo sapiens
Source: miEAA, miRPathDB GO Biological process mature

microRNAs (14):
hsa-miR-100-5p, hsa-miR-106a-5p, hsa-miR-1179, hsa-miR-1181, hsa-miR-125a-5p, hsa-miR-148a-3p, hsa-miR-153-3p, hsa-miR-200a-3p, hsa-miR-200c-3p, hsa-miR-21-5p, hsa-miR-223-3p, hsa-miR-29b-1-5p, hsa-miR-29b-3p, hsa-miR-9-5p

microRNA set: CD4-positive alpha-beta T cell differentiation
